Organism: Xenopus tropicalis
Source: Alliance of Genome Resources disease annotations
Evidence codes: IEA electronic annotation

Associated genes (1):
- tshr (thyroid stimulating hormone receptor): implicated via orthology, IEA based on TSHR (Hsa)

Disease: congenital nongoitrous hypothyroidism 1
A congenital hypothyroidism that has material basis in mutation in the TSHR gene on chromosome 14q31.
Identifier: DOID:0070126
Synonyms: CHNG1; HYPOTHYROIDISM DUE TO TSH RECEPTOR MUTATIONS; Hypothyroidism, Nonautoimmune
Parent terms: is a autosomal recessive disease; is a Congenital Nongoitrous Hypothyroidism
